Gene set: PMC10345132-41419 2023 5953 MOESM2 ESM.pdf-11-ZNF550 ZNF550
Species: Homo sapiens
Database: Enrichr library Rummagene transcription factors
Study: PMC10345132
Set type: gene sets mined from supplementary tables of open-access papers
Resource: https://rummagene.com/

Genes (32):
FIGN, CST3, IL1R2, ATL2, LACC1, CLDN12, SPDYA, CDC42, DONSON, TNIK, ANKRD33B, PPP2R2D, GIT2, ABCA5, ZNF608, GABARAPL1, MGARP, GPRC5B, CENPQ, CYP1A2, ANKRD34A, TAF1A, SETD1B, NMNAT3, IL2RG,
GABARAPL3, TNFRSF11B, IKZF5, DIS3L, PDIA6, KLHL28, HERC4
